TRIM32
Homo sapiens, miEAA, TransmiR Transcription factors precursor

microRNAs (8):
- hsa-let-7g
- hsa-let-7f-5p
- hsa-let-7d
- hsa-let-7a-5p
- hsa-let-7e
- hsa-let-7c
- hsa-let-7i
- hsa-let-7b
